Organism: Homo sapiens
Source: Orphanet rare diseases and associated genes

Associated genes (3):
- ING1 (inhibitor of growth family member 1): disease-causing somatic mutation(s), PMID:10866301
- PTEN (phosphatase and tensin homolog): disease-causing somatic mutation(s), PMID:11801303
- TNFRSF10B (TNF receptor superfamily member 10b): major susceptibility factor, PMID:9721831

Disease: Squamous cell carcinoma of the oropharynx
A rare head and neck tumor characterized by a malignant epithelial neoplasm with evidence of squamous differentiation, which may arise in association with high-risk HPV in a subset of cases. HPV-positive tumors have a strong predilection for the base of tongue and the palatine tonsils and typically present at an advanced clinical stage with cervical lymphadenopathy. They are associated with significantly better prognosis than HPV-negative tumors, which more commonly involve the soft palate, manifest as sore throat and difficulty in swallowing or a neck mass, and occur in older patients. Smoking and alcohol consumption are important risk factors.
Identifier: ORPHA:500478
Parent terms: is a Squamous cell carcinoma of head and neck; is a Pediatric head and neck cancer
